amino acid transaminase activity
Sus scrofa, Gene Ontology annotations

Transfer of an amino group from an amino acid to an acceptor, usually a 2-oxo acid.

Identifier: GO:0140385
Parent terms: is a transaminase activity
Child terms with annotated genes: L-aspartate:2-oxoglutarate transaminase activity (3); branched-chain-amino-acid:2-oxoglutarate transaminase activity (2); L-glutamine:D-fructose-6-phosphate transaminase (isomerizing) activity (2); aromatic-amino-acid:2-oxoglutarate transaminase activity (1); L-methionine:oxo-acid transaminase activity (1); beta-alanine:pyruvate transaminase activity (1); L-glutamine:phenylpyruvate transaminase activity (1); L-alanine:oxo-acid transaminase activity (5); L-cysteine:2-oxoglutarate transaminase activity (2); glycine:2-oxoglutarate transaminase activity (1)
Aspect: molecular function
Evidence codes: IEA electronic annotation

Genes annotated directly (1):
- AGXT2 (alanine--glyoxylate aminotransferase 2): enables, IEA

Further genes annotated to more specific terms (15):
- A0A287BBW3
- AADAT (aminoadipate aminotransferase)
- AGXT (alanine--glyoxylate aminotransferase)
- BCAT1 (branched chain amino acid transaminase 1)
- BCAT2 (branched chain amino acid transaminase 2)
- GFPT1 (glutamine--fructose-6-phosphate transaminase 1)
- GFPT2 (glutamine-fructose-6-phosphate transaminase 2)
- GOT1 (glutamic-oxaloacetic transaminase 1)
- GOT1L1 (glutamic-oxaloacetic transaminase 1 like 1)
- GOT2 (glutamic-oxaloacetic transaminase 2)
- GPT (glutamic--pyruvic transaminase)
- GPT2 (glutamic--pyruvic transaminase 2)
- KYAT1 (kynurenine aminotransferase 1)
- PPP1R16A
- TAT (tyrosine aminotransferase)
